arylesterase activity (GO:0004064)
Homo sapiens, miEAA, GO Annotations indirect mature

microRNAs (38):
- hsa-miR-759
- hsa-miR-99b-3p
- hsa-miR-96-5p
- hsa-miR-4684-5p
- hsa-miR-5186
- hsa-miR-26a-5p
- hsa-miR-4793-3p
- hsa-miR-5586-3p
- hsa-miR-1285-3p
- hsa-miR-6771-3p
- hsa-miR-616-3p
- hsa-miR-6720-5p
- hsa-miR-18a-5p
- hsa-miR-335-5p
- hsa-miR-23b-3p
- hsa-miR-939-3p
- hsa-miR-122-5p
- hsa-miR-3187-5p
- hsa-miR-26b-5p
- hsa-miR-612
- hsa-miR-6860
- hsa-miR-4797-5p
- hsa-miR-92a-3p
- hsa-miR-508-5p
- hsa-miR-132-3p
- hsa-miR-340-3p
- hsa-miR-186-5p
- hsa-miR-7703
- hsa-miR-5189-5p
- hsa-miR-661
- hsa-miR-6827-3p
- hsa-miR-766-3p
- hsa-miR-196a-3p
- hsa-miR-6849-3p
- hsa-miR-548c-3p
- hsa-miR-6512-3p
- hsa-miR-16-5p
- hsa-miR-106b-5p
